PD229078
Homo sapiens, Probes & Drugs

Targets (5):
- ALDH1A1 (aldehyde dehydrogenase 1 family member A1): biochemical pActivity 4.4
- F2 (coagulation factor II, thrombin): biochemical pActivity 4.3
- GPR55 (G protein-coupled receptor 55): biochemical pActivity 5.83
- LMNA (lamin A/C): biochemical pActivity 4.45
- PSMD14 (proteasome 26S subunit, non-ATPase 14): biochemical pActivity 4.43
